Organism: Homo sapiens
Source: Enrichr library DSigDB
Set type: genes related to a drug: targets, kinase assay hits, perturbation signatures and literature links
Resource: http://tanlab.ucdenver.edu/DSigDB/DSigDBv1.0/

Genes (26):
- ACACA (acetyl-CoA carboxylase alpha)
- INS (insulin)
- TNF (tumor necrosis factor)
- DRD2 (dopamine receptor D2)
- MDM2 (MDM2 proto-oncogene)
- EIF4EBP1 (eukaryotic translation initiation factor 4E binding protein 1)
- BAX (BCL2 associated X, apoptosis regulator)
- IL6 (interleukin 6)
- PRKAA2 (protein kinase AMP-activated catalytic subunit alpha 2)
- SIRT1 (sirtuin 1)
- CCL2 (C-C motif chemokine ligand 2)
- RPS6 (ribosomal protein S6)
- CDKN1A (cyclin dependent kinase inhibitor 1A)
- SIRT2 (sirtuin 2)
- SREBF1 (sterol regulatory element binding transcription factor 1)
- MTOR (mechanistic target of rapamycin kinase)
- OGDH (oxoglutarate dehydrogenase)
- PRKAA1 (protein kinase AMP-activated catalytic subunit alpha 1)
- PPARGC1A (PPARG coactivator 1 alpha)
- CCL20 (C-C motif chemokine ligand 20)
- CXCL8 (C-X-C motif chemokine ligand 8)
- SIRT3 (sirtuin 3)
- MAFA (MAF bZIP transcription factor A)
- F3 (coagulation factor III, tissue factor)
- TP53 (tumor protein p53)
- IL1B (interleukin 1 beta)

Gene list: nicotinamide CTD 00006391
